# PD224583

Organism: Homo sapiens
Source: Probes & Drugs

Targets (9):
- CCNA2 (cyclin A2): biochemical pActivity 6.47
- CCNH (cyclin H): biochemical pActivity 6.41
- CCNK (cyclin K): biochemical pActivity 5.84
- CCNT1 (cyclin T1): biochemical pActivity 5.91
- CDK12 (cyclin dependent kinase 12): covalent; biochemical pActivity 5.84
- CDK13 (cyclin dependent kinase 13): biochemical pActivity 5.74
- CDK2 (cyclin dependent kinase 2): biochemical pActivity 6.47
- CDK7 (cyclin dependent kinase 7): biochemical pActivity 6.41
- CDK9 (cyclin dependent kinase 9): biochemical pActivity 5.91
